Organism: Macaca mulatta
Source: Gene Ontology annotations
Aspect: cellular component
Evidence codes: IBA biological aspect of ancestor; IEA electronic annotation

Genes annotated directly (5):
- PIKFYVE (phosphoinositide kinase, FYVE-type zinc finger containing): located in, IEA | is active in, IBA
- PIP4P1 (phosphatidylinositol-4,5-bisphosphate 4-phosphatase 1): is active in, IBA | located in, IEA
- PIP4P2 (phosphatidylinositol-4,5-bisphosphate 4-phosphatase 2): is active in, IBA | located in, IEA
- SLC11A1 (solute carrier family 11 member 1): is active in, IBA | located in, IEA
- SLC15A2 (solute carrier family 15 member 2): located in, IEA | is active in, IEA

Genes annotated directly: located in, IEA (59):
A0A5F8A6E2, A0A5F8AGU7, ANXA3, APPL2, ATP6V0D1, ATP6V0D2, CORO1A, DNM2, DNM3, H9H2Y6, HVCN1, INPP5B, LAMP2, LOC100426197, LOC106995452, LOC106996081, LOC106996676, LOC694372, LOC714964, LOC715737, LOC719702, LOC720132, LOC720309, LOC720351, LOC721575,
LOC722711, LOC723473, MAMU-A, MAMU-A3, MAMU-AG, MAMU-B, MAMU-B18, MAMU-E, MAMU-F, MAMU-I, MPEG1, OCRL, RAB10, RAB20, RAB22A, RAB23, RAB28, RAB31, RAB34, RAB39A, RAB43, RAB7A, RAB7B, RAB8A, RAB8B,
RAB9A, RAB9B, SLC48A1, SLC9A9, SYT7, TAPBP, TCIRG1, TLR2, VAMP7

GO term: phagocytic vesicle membrane
The lipid bilayer surrounding a phagocytic vesicle.
Identifier: GO:0030670
Synonyms: phagosome membrane
Parent terms: is a endocytic vesicle membrane; part of phagocytic vesicle
Child terms with annotated genes: early phagosome membrane (2); phagolysosome membrane (1)
